hexadecanal metabolic process
Macaca mulatta, Gene Ontology annotations

The chemical reactions and pathways involving hexadecanal, the C16 straight chain aldehyde.

Identifier: GO:0046458
Synonyms: hexadecanal metabolism
Parent terms: is a aldehyde metabolic process
Aspect: biological process
Evidence codes: IEA electronic annotation

Genes annotated directly (1):
- ALDH3A2 (aldehyde dehydrogenase 3 family member A2): involved in, IEA
